microRNA set: Lypla1
Species: Mus musculus
Database: miEAA, NPInter mature

microRNAs (2):
- mmu-miR-302d-3p
- mmu-miR-6240
